# negative regulation of triglyceride storage

Organism: Homo sapiens
Source: Gene Ontology annotations
Aspect: biological process
Evidence codes: IEA electronic annotation; ISS sequence or structural similarity

Any process that decreases the rate, frequency or extent of sequestering of triglyceride. Triglyceride sequestration is the process of binding or confining any triester of glycerol such that it is separated from other components of a biological system.

Genes annotated directly (1):
- TREM2 (triggering receptor expressed on myeloid cells 2): involved in, ISS (part of bone marrow macrophage); IEA

Identifier: GO:0010891
Synonyms: negative regulation of sequestering of triacylglycerol; negative regulation of sequestering of triglyceride; negative regulation of triglyceride sequestration
Parent terms: is a negative regulation of lipid storage; is a regulation of triglyceride storage
Regulates: negatively regulates triglyceride storage
